# mammary Paget's disease

Organism: Caenorhabditis elegans
Source: Alliance of Genome Resources disease annotations
Evidence codes: IEA electronic annotation

A breast adenocarcinoma that has material basis in epidermal Paget cells, which are malignant glandular epithelial cells with abundant and clear cytoplasm, usually containing mucin, and pleomorphic and hyperchromatic nucleus.

Associated genes (1):
- let-23 (Receptor tyrosine-protein kinase let-23;receptor protein-tyrosine kinase): implicated via orthology, IEA based on ERBB2 (Hsa)

Identifier: DOID:3443
Synonyms: mammary Paget disease; Paget's disease; Paget's Disease of Breast; Paget's Disease of the Breast; Paget's disease of the nipple; Paget's disease of the nipple and areola
Parent terms: is a ductal carcinoma in situ; is a breast adenocarcinoma; is a breast carcinoma in situ
